Organism: Homo sapiens
Source: Harmonizome dataset COSMIC Cell Line Gene CNV Profiles
Set type: cell line
Association: gene-cell line associations by copy number variation of gene across cell lines
Measurement: copy number variation by microarray

Low copy number (1):
- BTNL3 (butyrophilin like 3)

Gene list: TGBC11TKB
A immortal human stomach-derived cell line cell that has the characteristics: Japanese gastric cancer, lymph node metastated. (Cell Line Ontology, CLO_0050801)
